Organism: Rattus norvegicus
Source: Gene Ontology annotations
Aspect: molecular function
Evidence codes: IBA biological aspect of ancestor; IDA direct assay; IEA electronic annotation; ISO sequence orthology

Genes annotated directly (2):
- Calcr: enables, IDA PMID:7723741; IDA PMID:8395656; IEA; IBA; 1 more
- Calcrl: enables, IEA

GO term: calcitonin receptor activity
Combining with calcitonin and transmitting the signal across the membrane by activating an associated G-protein; promotes the exchange of GDP for GTP on the alpha subunit of a heterotrimeric G-protein complex.
Identifier: GO:0004948
Parent terms: is a calcitonin family receptor activity
